# increased body weight

Organism: Mus musculus
Source: Mouse Genome Informatics, Mammalian Phenotype annotations of single-gene genotypes

greater than normal average weight

Genes whose perturbation gives this phenotype (317):
- 2010003K11Rik: 2010003K11Rik<em1Cya>/2010003K11Rik<em1Cya> PMID:35093589
- 2310065F04Rik: 2310065F04Rik<tm1.1Boet>/2310065F04Rik<tm1.1Boet> PMID:32960481
- 2810408A11Rik: 2810408A11Rik<tm1a(EUCOMM)Wtsi>/2810408A11Rik<tm1a(EUCOMM)Wtsi>
- a: A<y>/A<w> PMID:19168544
- Acadvl: Acadvl<tm1Vje>/Acadvl<tm1Vje> PMID:15025677
- Ace (angiotensin I converting enzyme): Ace<tm1Unc>/Ace<+> PMID:15522949
- Acot13: Acot13<tm1Deco>/Acot13<tm1Deco> PMID:24072708
- Adam17: Adam17<tm1a(EUCOMM)Wtsi>/Adam17<+>
- Adipoq: Adipoq<tm1Far>/Adipoq<tm1Far> PMID:16595853; Adipoq<tm1Chan>/Adipoq<tm1Chan> PMID:18463233
- Aff4: Aff4<tm1Nosa>/Aff4<tm1Nosa> PMID:16024815
- Aga: Aga<tm1Pltn>/Aga<tm1Pltn> PMID:9425233
- Agrp: Agrp<tm1Sqn>/Agrp<tm1Sqn> PMID:17097059
- Ahr: Ahr<tm1Bra>/Ahr<tm1Bra> PMID:12151645
- Akp3: Akp3<tm1Jlm>/Akp3<tm1Jlm> PMID:14560000
- Akr1b7: Akr1b7<tm1.1Anm>/Akr1b7<tm1.1Anm> PMID:22851578
- Alms1: Alms1<Gt(XH152)Byg>/Alms1<Gt(XH152)Byg> PMID:16000322; Alms1<m1Btlr>/Alms1<m1Btlr>; Alms1<m3Btlr>/Alms1<m3Btlr>; 3 more
- Als2: Als2<tm1Cai>/Als2<tm1Cai> PMID:16107644
- Ank2: Ank2<tm2.1Bnt>/Ank2<tm2.1Bnt> PMID:26168218; Ank2<tm3.1Bnt>/Ank2<tm3.1Bnt> PMID:26168218
- Ankrd26: Ankrd26<Gt(XK525)Byg>/Ankrd26<Gt(XK525)Byg> PMID:18162531
- Anxa7: Anxa7<tm1Pll>/Anxa7<+> PMID:14608035
- Ar: Ar<tm3(AR)Dmr>/Y PMID:16601069; Ar<tm1(AR)Dmr>/Y PMID:16601069; Ar<Tfm-Jms>/Ar<Tfm-Jms> PMID:7967466
- Arnt2: Arnt2<em1Btlr>/Arnt2<em1Btlr> PMID:30563851; Arnt2<M1Btlr>/Arnt2<M1Btlr> PMID:30563851
- Atp1a2: Atp1a2<tm1.1Tmklh>/Atp1a2<+> PMID:26911348
- Atp8a1: Atp8a1<tm1a(EUCOMM)Wtsi>/Atp8a1<tm1a(EUCOMM)Wtsi>
- Atxn2: Atxn2<tm1Plt>/Atxn2<tm1Plt> PMID:16293225
- Azgp1: Azgp1<tm1.1Sbah>/Azgp1<tm1.1Sbah> PMID:17234189
- B9d1: B9d1<tm1a(EUCOMM)Wtsi>/B9d1<+>
- Bag3: Bag3<tm1a(EUCOMM)Hmgu>/Bag3<+>
- Bbs10: Bbs10<tm1.2Vmar>/Bbs10<tm1.2Vmar> PMID:26273430
- Bbs2: Bbs2<tm1Vcs>/Bbs2<tm1Vcs> PMID:15539463
- Bbs7: Bbs7<tm1Vcs>/Bbs7<tm1Vcs> PMID:23572516
- Bbs9: Bbs9<m1Btlr>/Bbs9<m1Btlr>
- Bcam: Bcam<tm1Ics>/Bcam<tm1Ics> PMID:18032551
- Bdnf: Bdnf<tm1(Ntf3)Pern>/Bdnf<tm1(Ntf3)Pern> PMID:12620975; Bdnf<tm1Flee>/Bdnf<tm1Flee> PMID:17023662; Bdnf<tm1Par>/Bdnf<+> PMID:17023662; 2 more
- Becn2: Becn2<tm1.1Blev>/Becn2<+> PMID:23954414
- Bloc1s6: Bloc1s6<pa>/Bloc1s6<pa> PMID:8441253
- Bpnt2: Bpnt2<tm1a(KOMP)Wtsi>/Bpnt2<+>
- Brca1: Brca1<tm3Cxd>/Brca1<tm3Cxd> PMID:15485917
- Brs3 (bombesin-like receptor 3): Brs3<tm1Jfb>/Brs3<tm1Jfb> PMID:18039774
- C1qtnf9: C1qtnf9<tm1(KOMP)Vlcg>/C1qtnf9<tm1(KOMP)Vlcg> PMID:24473438
- Cacna1e: Cacna1e<tm1.1Tsch>/Cacna1e<tm1.1Tsch> PMID:15777780
- Calm1: Calm1<em1Gkim>/Calm1<em1Gkim> PMID:30322141
- Capn5: Capn5<tm1a(EUCOMM)Hmgu>/Capn5<tm1a(EUCOMM)Hmgu>
- Cartpt: Cartpt<tm1Amgn>/Cartpt<tm1Amgn> PMID:15927717
- Cbl: Cbl<tm1Ddlb>/Cbl<+> PMID:17130487
- Ccdc198: Ccdc198<em1Iad>/Ccdc198<em1Iad> PMID:37248239
- Cdk4: Cdk4<tm1.1Bbd>/Cdk4<tm1.1Bbd> PMID:10319860
- Cdkn1a (cyclin dependent kinase inhibitor 1A): Cdkn1a<tm1Tyj>/Cdkn1a<tm1Tyj> PMID:15469964
- Cdkn1b: Cdkn1b<tm1Ako>/Cdkn1b<tm1Ako> PMID:8646780; Cdkn1b<tm1Kin>/Cdkn1b<tm1Kin> PMID:8646779; Cdkn1b<tm1Mlf>/Cdkn1b<tm1Mlf> PMID:8646781; 3 more
- Cdkn2c: Cdkn2c<tm1Bbd>/Cdkn2c<tm1Bbd> PMID:10880462; Cdkn2c<tm1Yxi>/Cdkn2c<tm1Yxi> PMID:9744866
- Celf4: Celf4<Ff>/Celf4<+> PMID:17677002
- Cep19: Cep19<tm1.1Jmgi>/Cep19<tm1.1Jmgi> PMID:24268657; Cep19<tm2.1Jmgi>/Cep19<tm2.1Jmgi> PMID:24268657
- Cer1 (cerberus 1, DAN family BMP antagonist): Cer1<tm1Dgen>/Cer1<tm1Dgen>
- Ces1g (carboxylesterase 1G): Ces1g<tm1Reli>/Ces1g<tm1Reli> PMID:22806626
- Ces2a: Ces2a<tm1(KOMP)Vlcg>/Ces2a<tm1(KOMP)Vlcg> PMID:37059417
- Clcn7: Clcn7<tm2.1Mjec>/Clcn7<tm2.1Mjec> PMID:27746321
- Cldn12: Cldn12<tm1.1(KOMP)Vlcg>/Cldn12<tm1.1(KOMP)Vlcg> PMID:31511021
- Clock: Clock<m1Jt>/Clock<m1Jt> PMID:15845877; Clock<m1Btlr>/Clock<m1Btlr>
- Cmklr2: Cmklr2<tm1.1Dgen>/Cmklr2<tm1.1Dgen> PMID:29793502
- Col1a1: Col1a1<tm1(tetO-Lin28a)Gqda>/Col1a1<+> PMID:20512147
- Col2a1: Col2a1<M2J>/Col2a1<+>
- Cops4 (COP9 signalosome subunit 4): Cops4<tm1a(EUCOMM)Hmgu>/Cops4<+>
- Corin: Corin<tm1Qwu>/Corin<tm1Qwu> PMID:15637153
- Csf2: Csf2<tm1Mlg>/Csf2<tm1Mlg> PMID:16276414; Csf2<tm1Mlg>/Csf2<tm1Mlg> PMID:18765677
- Csmd1: Csmd1<tm1Lex>/Csmd1<tm1Lex> PMID:24244513
- Csnk1g2 (casein kinase 1, gamma 2): Csnk1g2<em1Xidw>/Csnk1g2<em1Xidw> PMID:33206046
- Cspg4: Cspg4<tm1Wbst>/Cspg4<tm1Wbst> PMID:22295099
- Cyp19a1 (cytochrome P450, family 19, subfamily a, polypeptide 1): Cyp19a1<tm1Toda>/Cyp19a1<tm1Toda> PMID:12553872; Cyp19a1<tm1Esi>/Cyp19a1<tm1Esi> PMID:11070087
- Cyp4x1: Cyp4x1<tm1.1Beld>/Cyp4x1<tm1.1Beld> PMID:29227996
- Dclre1c: Dclre1c<M2Btlr>/Dclre1c<M2Btlr>
- Ddi2: Rsc1a1<tm1Koep>/Rsc1a1<tm1Koep> PMID:15601832
- Ddo: Ddo<tm1Snyd>/Ddo<tm1Snyd> PMID:16525061
- Dio1: Dio1<tm1Vag>/Dio1<tm1Vag> PMID:16223863
- Dmd: Dmd<tm1Kmf>/Y PMID:26365037; Dmd<em#Tve>/Y PMID:31028078; Dmd<em1Wehi>/Y PMID:38602028
- Dnajb4: Dnajb4<tm1Suky>/Dnajb4<tm1Suky> PMID:35216179
- Drd2: Drd2<tm1Low>/Drd2<+> PMID:11566895
- Enho: Enho<tm1.1Butl>/Enho<tm1.1Butl> PMID:22318315
- Epm2a: Epm2a<tm1Kzy>/Epm2a<tm1Kzy> PMID:21493628
- Eps15 (EGFR pathway substrate 15): Eps15<tm1a(KOMP)Wtsi>/Eps15<tm1a(KOMP)Wtsi>
- Esr1: Esr1<tm1Ksk>/Esr1<tm1Ksk> PMID:10558910; Esr1<tm1Ksk>/Esr1<tm1Ksk> PMID:11784006; Esr1<tm1Geog>/Esr1<tm1Geog> PMID:18339713; 3 more
- Esr2: Esr2<tm1Unc>/Esr2<tm1Unc> PMID:15781739
- Ezh2: Ezh2<em1Jbn>/Ezh2<+> PMID:29244146; Ezh2<em1Jiaf>/Ezh2<+> PMID:38015625
- F2r (coagulation factor II thrombin receptor): F2r<tm1Ajc>/F2r<tm1Ajc> PMID:25460576
- Fam170a: Fam170a<em1Osb>/Fam170a<em1Osb> PMID:32588889
- Fas: Fas<lpr>/Fas<lpr> PMID:12787314
- Fcrl2: Fcrl2<tm1Lex>/Fcrl2<tm1Lex>
- Ffar2: Ffar2<tm2Lex>/Ffar2<tm2Lex> PMID:19917676
- Fgf21: Fgf21<tm1Emf>/Fgf21<tm1Emf> PMID:19819944; Fgf21<tm1Nit>/Fgf21<tm1Nit> PMID:19589869
- Fgl1: Fgl1<tm1Cuko>/Fgl1<tm1Cuko> PMID:23483972
- Fmr1: Fmr1<tm1Cgr>/Y PMID:18093519; Fmr1<tm1Cgr>/Fmr1<tm1Cgr> PMID:21215802; Fmr1<tm1Cgr>/Y PMID:19016890
- Fshr: Fshr<tm1Saco>/Fshr<+> PMID:11089565; Fshr<tm1Saco>/Fshr<tm1Saco> PMID:11089565
- Gap43: Gap43<tm1a(EUCOMM)Wtsi>/Gap43<+>
- Gcg: Gcg<tm1Yhys>/Gcg<tm1Yhys> PMID:19819987
- Gck: Gck<Gena348>/Gck<+>
- Gdf15: Gdf15<tm1Kuns>/Gdf15<tm1Kuns> PMID:19864576; Gdf15<tm1Breit>/Gdf15<tm1Breit> PMID:23468844
- Gja8 (gap junction protein, alpha 8): Gja8<dcm>/Gja8<dcm> PMID:15253273
- Gnrhr: Gnrhr<Gt(181A6)Cmhd>/Gnrhr<Gt(181A6)Cmhd> PMID:20068010
- Gpc3 (glypican 3): Gpc3<tm1Fil>/Y PMID:10402475; Gpc3<tm1Fil>/Gpc3<+> PMID:10402475; Gpc3<tm1Arge>/Y PMID:11846487; 1 more
- Gpr12: Gpr12<tm1Dgen>/Gpr12<tm1Dgen> PMID:16887097
- Gpr39: Gpr39<tm1Lex>/Gpr39<tm1Lex> PMID:17030183
- Gpr61: Gpr61<tm1Dgen>/Gpr61<tm1Dgen> PMID:21971119
- Gprasp2 (G protein-coupled receptor associated sorting protein 2): Gprasp2<tm1.1Jpe>/Y PMID:30926797
- Grb10: Grb10<Gt(XC302)Byg>/Grb10<Gt(XC302)Byg> PMID:17620412
- Grm8: Grm8<tm1Duv>/Grm8<tm1Duv> PMID:16045496
- Grn: Grn<tm1.1Hiok>/Grn<+> PMID:34130995
- Gstp1: Gstp1/Gstp2<tm1Wolf>/Gstp1/Gstp2<tm1Wolf> PMID:9560266
- Gstp2: Gstp1/Gstp2<tm1Wolf>/Gstp1/Gstp2<tm1Wolf> PMID:9560266
- Gt(ROSA)26Sor: Gt(ROSA)26Sor<tm1.1(CAG-Fto)Rdc>/Gt(ROSA)26Sor<tm1.1(CAG-Fto)Rdc> PMID:21076408; Gt(ROSA)26Sor<tm1.1(CAG-Fto)Rdc>/Gt(ROSA)26Sor<+> PMID:21076408; Gt(ROSA)26Sor<tm3(RNAi:Fabp4)Mrl>/Gt(ROSA)26Sor<+> PMID:20603627
- Gucy2c: Gucy2c<tm1Gar>/Gucy2c<tm1Gar> PMID:21865642
- H19: H19<tm1Tilg>/H19<+> PMID:11846487; H19<tm1Lda>/H19<tm1Lda> PMID:9203585; H19<tm1Lda>/H19<+> PMID:9203585
- Hdac6: Hdac6<tm1.1Pmt>/Hdac6<tm1.1Pmt> PMID:18180281; Hdac6<tm1.1Pmt>/Y PMID:18180281
- Hfe: Hfe<tm1Gfn>/Hfe<tm1Gfn> PMID:20976594; Hfe<tm1.1Jrco>/Hfe<tm1.1Jrco> PMID:23429074
- Hint2 (histidine triad nucleotide binding protein 2): Hint2<tm1.1Geno>/Hint2<tm1.1Geno> PMID:22961760
- hlb124: hlb124/?
- Hlb125: Hlb125/?
- Hlb131: Hlb131/?
- Hlb132: Hlb132/?
- Hlb147: Hlb147/?
- Hlb163: Hlb163/?
- Hlb181: Hlb181/?
- Hlb197: Hlb197/?
- Hlb199: Hlb199/?
- Hlb228: Hlb228/?
- Hlb230: Hlb230/?
- Hlb44: Hlb44/?
- hlb52: hlb52/?
- Hlb80: Hlb80/?
- Hlb81: Hlb81/?
- Hlb93: Hlb93/?
- Hnf4g: Hnf4g<tm1Dgen>/Hnf4g<tm1Dgen> PMID:16945327
- Hprt1 (hypoxanthine phosphoribosyltransferase 1): Hprt1<tm1Detl>/Y PMID:9413985
- Hr: Hr<rh>/Hr<rh> PMID:22964757
- Hrh1: Hrh1<tm1Wtn>/Hrh1<tm1Wtn> PMID:15331534
- Hsd17b3: Hsd17b3<tm1.2Mpo>/Hsd17b3<tm1.2Mpo> PMID:32190925
- Hsf2bp (heat shock transcription factor 2 binding protein): Hsf2bp<tm1a(EUCOMM)Hmgu>/Hsf2bp<tm1a(EUCOMM)Hmgu>
- Htr1b: Htr1b<tm1Rhn>/Htr1b<tm1Rhn> PMID:11164514
- Htr2c: Htr2c<tm1Jul>/Y PMID:7700379
- Iapp: Iapp<tm1Sgm>/Iapp<tm1Sgm> PMID:9753619
- Icam1: Icam1<tm1Bay>/Icam1<tm1Bay> PMID:9636189
- Idua: Idua<tm1Clk>/Idua<tm1Clk> PMID:18022143
- Igf2r: Igf2r<tm1.1(IGF2R)Arte>/Igf2r<+> PMID:23468951
- Igfbp3: Igfbp3<tm1Lex>/Igfbp3<tm1Lex> PMID:20926583
- Igsf1: Igsf1<tm1Zuk>/Y PMID:23143598
- Ikbkb: Ikbkb<tm1a(EUCOMM)Wtsi>/Ikbkb<+>
- Il1r1: Il1r1<tm1Imx>/Il1r1<tm1Imx> PMID:11122355; Il1r1<tm1Imx>/Il1r1<tm1Imx> PMID:16644674
- Il5: Il5<tm1Kopf>/Il5<tm1Kopf> PMID:11058459
- Inhba (inhibin beta-A): Inhba<tm1Zuk>/Inhba<+> PMID:20810712
- Ino80e: Ino80e<tm1a(EUCOMM)Wtsi>/Ino80e<+>
- Inpp1: Inpp1<tm1a(KOMP)Wtsi>/Inpp1<tm1a(KOMP)Wtsi>
- Itpr3: Itpr3<tf>/Itpr3<tf> PMID:23859941; Itpr3<tf>/Itpr3<tf> PMID:18728777
- Kbtbd13: Kbtbd13<em1Coeo>/Kbtbd13<em1Coeo> PMID:31671076
- Kdm8: Kdm8<tm1a(EUCOMM)Wtsi>/Kdm8<+>
- Klf6: Klf6<tm1Fdmn>/Klf6<+> PMID:17297474
- Klhdc2: Klhdc2<tm1a(EUCOMM)Hmgu>/Klhdc2<+>
- Kptn: Kptn<tm1a(EUCOMM)Wtsi>/Kptn<tm1a(EUCOMM)Wtsi> PMID:23870131; Kptn<tm1a(EUCOMM)Wtsi>/Kptn<tm1a(EUCOMM)Wtsi>
- Ksr2: Ksr2<m1Btlr>/Ksr2<m1Btlr>
- Lep: Lep<ob>/Lep<ob> PMID:20634301; Lep<ob>/Lep<ob> PMID:12453895; Lep<ob>/Lep<ob> PMID:17465682; 4 more
- Lepr: Lepr<db-1R>/Lepr<db-1R>; Lepr<db>/Lepr<db> PMID:12502493; Lepr<db-3J>/Lepr<db-3J> PMID:6993269; 24 more
- Lgals3 (lectin, galactose binding, soluble 3): Lgals3<tm1Poi>/Lgals3<tm1Poi> PMID:29716523
- Lhcgr: Lhcgr<tm1Zmlei>/Lhcgr<tm1Zmlei> PMID:11145749
- Limk2: Limk2<tm1a(EUCOMM)Wtsi>/Limk2<+>
- Lin9: Lin9<tm1Orc>/Lin9<tm1Orc> PMID:16730350
- Lmna: Lmna<em1Fenz>/Lmna<+> PMID:36583724
- Lpl: Lpl<tm1Bres>/Lpl<+> PMID:18344982
- Lta: Lta/Tnf<tm1Eug>/Lta/Tnf<tm1Eug> PMID:16406654
- Lztfl1: Lztfl1<tm1e(KOMP)Wtsi>/Lztfl1<tm1e(KOMP)Wtsi> PMID:26216965
- m12137Asr: m12137Asr/m12137Asr<+> PMID:17884746
- m12184Asr: m12184Asr/m12184Asr<+> PMID:17884746
- M1665Asr: M1665Asr/M1665Asr<+> PMID:18063435
- Marveld2: Marveld2<tm1.1Sria>/Marveld2<tm1.1Sria> PMID:23979167; Marveld2<tm1.1Sria>/Marveld2<+> PMID:23979167
- Mc3r: Mc3r<tm1Cone>/Mc3r<tm1Cone> PMID:10965927; Mc3r<tm1Lvp>/Mc3r<tm1Lvp> PMID:10973258
- Mc4r: Mc4r<tm1Dhu>/Mc4r<tm1Dhu> PMID:15596147; Mc4r<I194F>/Mc4r<I194F> PMID:16720677; Mc4r<I194F>/Mc4r<+> PMID:16720677; 16 more
- Mecp2: Mecp2<tm1.1Bird>/Y PMID:11242117; Mecp2<tm1.1Bird>/Y PMID:18321865; Mecp2<tm1Bird>/Y PMID:18321864; 7 more
- Mep1b: Mep1b<tm1Bond>/Mep1b<tm1Bond> PMID:12556482
- Mfap2: Mfap2<tm1a(KOMP)Wtsi>/Mfap2<tm1a(KOMP)Wtsi> PMID:27445989
- Mir505: Mir505<em1Xhj>/Mir505<em1Xhj> PMID:30557853
- Mir592: Mir592<em1Jzhan>/Mir592<em1Jzhan> PMID:35365601
- Mmp9: Mmp9<tm1Tvu>/Mmp9<tm1Tvu> PMID:19074147
- Mrap2 (melanocortin 2 receptor accessory protein 2): Mrap2<tm1.1Maj>/Mrap2<+> PMID:23869016
- Mstn: Mstn<tm1.1Swel>/Mstn<tm1.1Swel> PMID:16219664; Mstn<tm1Sjl>/Mstn<tm1Sjl> PMID:11855847; Mstn<tm1.1Mgs>/Mstn<tm1.1Mgs> PMID:22318951; 1 more
- mt-Tl1: mt-Tl1<m1Jiha> PMID:35998911
- Mthfd1: Mthfd1<Gt(XB175)Byg>/Mthfd1<+> PMID:19033438; Mthfd1<tm1.1Rzn>/Mthfd1<+> PMID:23704330
- Mtus1: Mtus1<Gt(RRA048)Byg>/Mtus1<Gt(RRA048)Byg> PMID:22200760
- Myd88: Myd88<tm1a(EUCOMM)Wtsi>/Myd88<tm1a(EUCOMM)Wtsi>
- Ncoa3: Ncoa3<tm1.1Bwo>/Ncoa3<tm1.1Bwo> PMID:20534466
- Ndufaf6: Ndufaf6<tm1a(EUCOMM)Wtsi>/Ndufaf6<+>
- Neu2: Neu2<em1Kyp>/Neu2<em1Kyp> PMID:35217678
- Nf1: Nf1<tm1a(KOMP)Wtsi>/Nf1<+>
- Nmf15: Nmf15/Nmf15<+>
- Nos2 (nitric oxide synthase 2, inducible): Nos2<tm1Mrl>/Nos2<tm1Mrl> PMID:15894526; Nos2<tm1Mrl>/Nos2<tm1Mrl> PMID:15821017
- Nos3: Nos3<tm1Plh>/Nos3<tm1Plh> PMID:18206129
- Npb: Npb<tm1Ywa>/Npb<tm1Ywa> PMID:15983370; Npb<tm1Ywa>/Npb<+> PMID:15983370
- Npy1r: Npy1r<tm1Mnak>/Npy1r<tm1Mnak> PMID:9861026
- Npy2r: Npy2r<tm1Pern>/Npy2r<tm1Pern> PMID:10502824
- Ntsr1: Ntsr1<tm1Fer>/Ntsr1<tm1Fer> PMID:12384239
- Nuak2: Nuak2<tm1Esu>/Nuak2<+> PMID:18307533
- Nucks1 (nuclear casein kinase and cyclin-dependent kinase substrate 1): Nucks1<tm1.2Vter>/Nucks1<tm1.2Vter> PMID:24931609
- Oca2: Oca2<p-30PUb>/Oca2<p-x> PMID:15051828
- Oma1: Oma1<tm1Otin>/Oma1<tm1Otin> PMID:22433842
- Oprm1: Oprm1<tm1Jep>/Oprm1<tm1Jep> PMID:19221053
- Pank1: Pank1<tm1.1Suja>/Pank1<tm1.1Suja> PMID:20559429
- Parvb: Parvb<tm1a(EUCOMM)Wtsi>/Parvb<tm1a(EUCOMM)Wtsi>
- Pcsk1: Pcsk1<N222D>/Pcsk1<N222D> PMID:16644867
- Pde3b: Pde3b<tm1Yhc>/Pde3b<tm1Yhc> PMID:17143332
- Pdgfd: Pdgfd<tm1Ueks>/Pdgfd<tm1Ueks> PMID:27032083
- Peg3: Peg3<tm1.1Jkim>/Peg3<+> PMID:22394678
- Per2: Per2<tm1Brd>/Per2<tm1Brd> PMID:18367514
- Pex11a: Pex11a<tm1Itl>/Pex11a<tm1Itl> PMID:23169785
- Pik3c2g: Pik3c2g<tm1Ehi>/Pik3c2g<tm1Ehi> PMID:26100075
- Pla2g10: Pla2g10<tm1a(EUCOMM)Hmgu>/Pla2g10<+>
- Plac8: Plac8<tm1Bhk>/Plac8<tm1Bhk> PMID:21982742; Plac8<tm1Bhk>/Plac8<+> PMID:21982742
- Plekha1: Plekha1<Gt(ROSA)82Sor>/Plekha1<Gt(ROSA)82Sor> PMID:17143286
- Plekhn1: Plekhn1<tm1.1Hkon>/Plekhn1<tm1.1Hkon> PMID:27616329
- Plppr5: Plppr5<em2Gpt>/Plppr5<em2Gpt> PMID:33692754
- Plxnb2: Plxnb2<tm1a(EUCOMM)Wtsi>/Plxnb2<+>
- Pnliprp1: Pnliprp1<tm1Smoc>/Pnliprp1<tm1Smoc> PMID:21115337
- Pnpla2: Pnpla2<tm1Rze>/Pnpla2<tm1Rze> PMID:16675698
- Pomc: Pomc<tm1Low>/Pomc<tm1Low> PMID:12697680; Pomc<tm1Low>/Pomc<tm1Low> PMID:8633004; Pomc<tm1Low>/Pomc<tm1Low> PMID:12834911; 1 more
- Pon3 (paraoxonase 3): Pon3<tm1Dmsh>/Pon3<tm1Dmsh> PMID:25477283
- Ppara: Ppara<tm1Gonz>/Ppara<tm1Gonz> PMID:11495927
- Ppm1l: Ppm1l<tm1Dgen>/Ppm1l<tm1Dgen> PMID:18344982
- Ppp1r12b: Ppp1r12b<em1(IMPC)J>/Ppp1r12b<em1(IMPC)J> PMID:36889588
- Ppp1r3a: Ppp1r3a<tm1Ptwc>/Ppp1r3a<tm1Ptwc> PMID:12606498
- Ppt1: Ppt1<tm1.1Dprc>/Ppt1<tm1.1Dprc> PMID:25205113
- Prdx3: Prdx3<tm1Hjha>/Prdx3<tm1Hjha> PMID:21902452
- Prdx5: Prdx5<tm1Dsle>/Prdx5<tm1Dsle> PMID:29777756
- Prep: Prep<Gt(RRM213)Byg>/Prep<+> PMID:19564876
- Prkdc: Prkdc<m14Btlr>/Prkdc<m14Btlr>
- Prl3c1: Prl3c1<tm1(KOMP)Vlcg>/Prl3c1<tm1(KOMP)Vlcg> PMID:28576872
- Prlh: Prlh<tm1Taon>/Prlh<tm1Taon> PMID:19033670; Prlh<tm2Smln>/Prlh<tm2Smln> PMID:25176149
- Prlhr: Prlhr<tm1Dgen>/Prlhr<tm1Dgen> PMID:17904108
- Prmt7: Prmt7<tm1a(EUCOMM)Wtsi>/Prmt7<+>
- Psat1: Psat1<tm1a(KOMP)Wtsi>/Psat1<+>
- Ptger1: Ptger1<tm1Sna>/Ptger1<tm1Sna> PMID:15564292
- Ptgs2: Ptgs2<tm1Unc>/Ptgs2<+> PMID:11444591
- Pxylp1: Pxylp1<tm1a(KOMP)Wtsi>/Pxylp1<tm1a(KOMP)Wtsi>
- Pyy: Pyy<tm1(cre)Hhzg>/Pyy<tm1(cre)Hhzg> PMID:16680491
- Quaver: Quaver/Quaver<+>
- Ralgapa1: Ralgapa1<tm1.1Schen>/Ralgapa1<tm1.1Schen> PMID:30989113
- Rapgef3: Rapgef3<tm1Skc>/Rapgef3<tm1Skc> PMID:23825225
- Rdh1: Rdh1<tm1.1Jln>/Rdh1<tm1.1Jln> PMID:17435174
- Retnlb: Retnlb<tm1Lex>/Retnlb<tm1Lex> PMID:27397737
- Rgsc1358: Rgsc1358/Rgsc1358<+>
- Rgsc1361: Rgsc1361/Rgsc1361<+>
- Rnase1: Rnase1<tm1.2Rtrs>/Rnase1<tm1.2Rtrs> PMID:31053653
- Rnf10: Rnf10<tm1a(KOMP)Wtsi>/Rnf10<tm1a(KOMP)Wtsi>
- Ryr1: Ryr1<m1Bei>/Ryr1<m1Bei> PMID:11818962
- Scimp: Scimp<tm1Lex>/Scimp<tm1Lex>
- Sec16b (SEC16 homolog B, endoplasmic reticulum export factor): Sec16b<tm1a(KOMP)Wtsi>/Sec16b<tm1a(KOMP)Wtsi>
- Selenom: Selenom<tm1(KOMP)Vlcg>/Selenom<tm1(KOMP)Vlcg> PMID:23880772
- Selenow: Selenow<em#Hwl>/Selenow<em#Hwl> PMID:33859201
- Serpina12: Serpina12<tm1Jwada>/Serpina12<tm1Jwada> PMID:22837305
- Sgcb: Sgcb<tm1Oza>/Sgcb<tm1Oza> PMID:10441321
- Shank3: Shank3<tm1Yhj>/Shank3<tm1Yhj> PMID:21558424
- Sim1: Sim1<tm1.1Az>/Sim1<+> PMID:14982752
- Slc47a1: Slc47a1<Gt(IST12634F2)Tigm>/Slc47a1<Gt(IST12634F2)Tigm> PMID:21991918
- Slc52a3 (solute carrier protein family 52, member 3): Slc52a3<tm2a(KOMP)Wtsi>/Slc52a3<+>
- Slc5a2 (solute carrier family 5 (sodium/glucose cotransporter), member 2): Slc5a2<m2Btlr>/Slc5a2<m2Btlr>
- Slc6a9: Slc6a9<tm1Dgen>/Slc6a9<+>
- Slco2b1: Slco2b1<tm1a(KOMP)Wtsi>/Slco2b1<tm1a(KOMP)Wtsi>
- Smad3: Smad3<tm1Sche>/Smad3<tm1Sche> PMID:17804483
- Smarca2: Smarca2<tm1Mya>/Smarca2<+> PMID:9843504; Smarca2<tm1Mya>/Smarca2<tm1Mya> PMID:9843504
- Smg1: Smg1<Gt(AG0297)Wtsi>/Smg1<+> PMID:23277562
- Snap25: Snap25<tm1.1Bark>/Snap25<tm1.1Bark> PMID:26195742
- Snap29: Snap29<tm1a(EUCOMM)Wtsi>/Snap29<+>
- Snrpn: Snrpn<tm1Rsnk>/Snrpn<+> PMID:16368707
- Snx5: Snx5<tm1a(KOMP)Wtsi>/Snx5<tm1a(KOMP)Wtsi>
- Socs2: Socs2<hg>/Socs2<hg> PMID:6530139; Socs2<tm1Wehi>/Socs2<tm1Wehi> PMID:10890450; Socs2<tm1Wehi>/Socs2<+> PMID:10890450; 2 more
- Sost: Sost<tm1Paz>/Sost<tm1Paz> PMID:18269310
- Spin4: Spin4<em1Jbn>/Y PMID:36927955; Spin4<em1Jbn>/Spin4<+> PMID:36927955; Spin4<em1Jbn>/Spin4<em1Jbn> PMID:36927955; 3 more
- Sprn: Sprn<tm1Geno>/Sprn<tm1Geno> PMID:22619325
- Sptbn2: Sptbn2<Gt(XK442)Byg>/Sptbn2<Gt(XK442)Byg> PMID:20231455
- Sqstm1: Sqstm1<tm1Keta>/Sqstm1<tm1Keta> PMID:24027277
- Stard5: Stard5<tm1a(KOMP)Wtsi>/Stard5<tm1a(KOMP)Wtsi>
- Stc2: Stc2<tm1Rred>/Stc2<tm1Rred> PMID:18258678; Stc2<tm1Gthi>/Stc2<tm1Gthi> PMID:21746875
- Sugct: Sugct<tm1.2Kald>/Sugct<tm1.2Kald> PMID:31722069
- Synj2: Synj2<tm1a(EUCOMM)Wtsi>/Synj2<tm1a(EUCOMM)Wtsi>
- Synm: Synm<tm1.1(KOMP)Vlcg>/Synm<tm1.1(KOMP)Vlcg> PMID:29247678
- Tac2: Tac2<tm1Tigm>/Tac2<tm1Tigm> PMID:25574869
- Tacr3: Tacr3<tm1Jasi>/Tacr3<tm1Jasi> PMID:17558564
- Tardbp: Tardbp<em1Rhbr>/Tardbp<em1Rhbr> PMID:29556029; Tardbp<tm1.1Hiok>/Tardbp<+> PMID:34130995
- Tgm2: Tgm2<tm1.1Rmgr>/Tgm2<tm1.1Rmgr> PMID:23717413
- Thbs3: Thbs3<tm1Bst>/Thbs3<tm1Bst> PMID:15964815
- Thra: Thra<tm1Brnt>/Thra<+> PMID:12869545
- Tlr5: Tlr5<tm1Flv>/Tlr5<tm1Flv> PMID:20203013
- Tm59: Tm59/?
- Tm60: Tm60/?
- Tmem132b: Tmem132b<em1(IMPC)Ccpcz>/Tmem132b<em1(IMPC)Ccpcz>
- Tmem18: Tmem18<tm1a(EUCOMM)Wtsi>/Tmem18<tm1a(EUCOMM)Wtsi> PMID:28811369
- Tmem182: Tmem182<em1Cya>/Tmem182<em1Cya> PMID:34427057
- Tmod1 (tropomodulin 1): Tmod1<tm1a(KOMP)Wtsi>/Tmod1<+>
- Tmprss9 (transmembrane protease, serine 9): Tmprss9<tm1.3Hzo>/Tmprss9<tm1.3Hzo> PMID:31943016
- Tnf: Lta/Tnf<tm1Eug>/Lta/Tnf<tm1Eug> PMID:16406654
- Trappc9: Trappc9<em1Xyli>/Trappc9<em1Xyli> PMID:33208359; Trappc9<tm1a(EUCOMM)Wtsi>/Trappc9<tm1a(EUCOMM)Wtsi> PMID:32877400; Trappc9<tm1a(EUCOMM)Wtsi>/Trappc9<+> PMID:32877400
- Trarg1 (trafficking regulator of GLUT4 (SLC2A4) 1): Trarg1<tm1a(KOMP)Wtsi>/Trarg1<tm1a(KOMP)Wtsi> PMID:26629404
- Trim32: Trim32<Gt(BGA355)Byg>/Trim32<Gt(BGA355)Byg> PMID:19155210
- Trnt1: Trnt1<tm1a(EUCOMM)Hmgu>/Trnt1<+>
- Trp53inp1: Trp53inp1<tm1Acar>/Trp53inp1<tm1Acar> PMID:25828351
- Trpc1: Trpc1<tm1Lbi>/Trpc1<tm1Lbi> PMID:17647013; Trpc1<m1Btlr>/Trpc1<m1Btlr>; Trpc1<M2Btlr>/Trpc1<M2Btlr>; 1 more
- Trpv1 (transient receptor potential cation channel, subfamily V, member 1): Trpv1<tm1Jul>/Trpv1<tm1Jul> PMID:17347480
- Ttc21b (tetratricopeptide repeat domain 21B): Ttc21b<m1Btlr>/Ttc21b<m1Btlr>
- Ttc9: Ttc9<tm1Vcl>/Ttc9<tm1Vcl> PMID:25798063
- Ttll7: Ttll7<tm1Seto>/Ttll7<tm1Seto> PMID:37238654
- Tub: Tub<m1Btlr>/Tub<m1Btlr>
- Tulp4: Tulp4<tm1a(KOMP)Wtsi>/Tulp4<+> PMID:38115643
- Txndc2 (thioredoxin domain containing 2 (spermatozoa)): Txndc2<tm1Lex>/Txndc2<tm1Lex>
- Tyk2: Tyk2<tm1Shmd>/Tyk2<tm1Shmd> PMID:23217260
- Ube3a: Ube3a<tm1Alb>/Ube3a<+> PMID:24385930
- Usp17lc: Usp17lc<tm1Khb>/Usp17lc<+> PMID:22984479
- Vcp: Vcp<tm1.1Hiok>/Vcp<+> PMID:34130995
- Vegfb: Vegfb<em1Ywz>/Vegfb<em1Ywz>
- Wdr13 (WD repeat domain 13): Wdr13<tm1Kuma>/Wdr13<tm1Kuma> PMID:22715406; Wdr13<tm1Kuma>/Y PMID:22715406
- Wdr45: Wdr45<em1Wrst>/Wdr45<em1Wrst> PMID:34043061; Wdr45<em1Wrst>/Y PMID:34043061
- Zbed6: Zbed6<tm1.2Sson>/Zbed6<tm1.2Sson> PMID:29440408
- Zc3h4: Zc3h4<KK>/Zc3h4<KK> PMID:15472465
- Zeb1: Zeb1<Tw>/Zeb1<+> PMID:21980308; Zeb1<tm1.1Ajg>/Zeb1<tm2.1Ajg> PMID:21980308
- Zg16: Zg16<tm1Lex>/Zg16<tm1Lex> PMID:27849619

Further genes annotated to more specific terms (53):
Acan, Ad, Adcy3, Aida, Alkbh7, Amfr, Angptl6, B3gnt5, Bbip1, Bbs1, Bbs12, Bbs4, Bbs5, blb2, Brd2, C2cd5, Ceacam2, Cpe, Crtc1, Ctf1, Fen1, Ghr, Ghrhr, Gm26330, Gnas,
Gnrh1, Hdc, hlb349A, Hoxc10, Il6, Irs2, Kdm3a, Ldlr, Magel2, Mkks, Myt1l, Ncoa1, Neil1, Nhlh2, Nmu, Npy5r, Otp, Plscr3, Ppp2r5c, Ptcd1, Ptpn13, Rai1, Rb1, Stat5b, Terf2ip,
Ttc8, Wdr11, Wdtc1

Identifier: MP:0001260
Synonyms: high body weight; increased weight
Parent terms: is a abnormal body weight; is a increased body size; is a increased total tissue mass
Child terms with annotated genes: obese (115)
